Organism: Homo sapiens
Source: Harmonizome dataset GO Cellular Component Annotations 2015
Set type: cellular component

Genes (7):
EZR PINK1 GRM5 GFAP KCNJ10 GRM3 ADGRG1

Set: astrocyte projection
A prolongation or process extending from the soma of an astrocyte and wrapping around neurons. (Gene Ontology, GO_0097449)
Link: http://amigo.geneontology.org/amigo/term/GO:0097449
